# GOBP_SOMATIC_STEM_CELL_POPULATION_MAINTENANCE

Organism: Homo sapiens
Source: MSigDB 2026.2.Hs, GO biological process

somatic stem cell population maintenance

Members (20):
SIX2, TBX1, NOG, TP63, ESRRB, SKI, TAF5L, SOX2, NR5A2, TAF6L, NANOG, LIG4, LBH, POU5F1, KIT, MIR145, MYC, ZFP36L2, SOX9, REST

Exact source: GO:0035019
